# negative regulation of transforming growth factor beta receptor signaling pathway

Organism: Dictyostelium discoideum
Source: Gene Ontology annotations
Aspect: biological process
Evidence codes: ISS sequence or structural similarity

Any process that stops, prevents, or reduces the frequency, rate or extent of any TGF-beta receptor signaling pathway.

Genes annotated directly (1):
- strap (WD40 repeat-containing protein): acts upstream of or within, ISS

Identifier: GO:0030512
Synonyms: down regulation of transforming growth factor beta receptor signaling pathway; down-regulation of transforming growth factor beta receptor signaling pathway; downregulation of transforming growth factor beta receptor signaling pathway; negative regulation of TGF-beta receptor signaling pathway; negative regulation of TGFbeta receptor signaling pathway; negative regulation of transforming growth factor beta receptor signalling pathway
Parent terms: is a regulation of transforming growth factor beta receptor signaling pathway; is a negative regulation of transmembrane receptor protein serine/threonine kinase signaling pathway
Regulates: negatively regulates transforming growth factor beta receptor signaling pathway
